Oryzias javanicus: curated Gene Ontology annotations
Source: UniProt-GOA
Evidence codes: ISS sequence or structural similarity

cytoskeleton (cellular component, GO:0005856)
- I6VBW6 (Cytoskeletal beta-actin): located in, ISS

dense body (cellular component, GO:0097433)
- I6VBW6: located in, ISS

focal adhesion (cellular component, GO:0005925)
- I6VBW6: located in, ISS

nucleus (cellular component, GO:0005634)
- cdk1 (Cyclin-dependent kinase 1): located in, ISS

plasma membrane (cellular component, GO:0005886)
- I6VBW6: located in, ISS

G2/M transition of mitotic cell cycle (biological process, GO:0000086)
- cdk1: involved in, ISS

RNA polymerase II CTD heptapeptide repeat kinase activity (molecular function, GO:0008353)
- cdk1: enables, ISS

cyclin-dependent protein serine/threonine kinase activity (molecular function, GO:0004693)
- cdk1: enables, ISS

protein serine kinase activity (molecular function, GO:0106310)
- cdk1: enables, ISS
